Organism: Homo sapiens
Source: Harmonizome
Protein domains predicted for gene products based on sequence similarity to known domain signatures

## Integral membrane protein SYS1-related
Genes: SYS1

## Ribosomal protein L25/L23
Genes: MRPL23, RPL23A

## Aromatic amino acid hydroxylase, C-terminal
Genes: PAH, TH, TPH1, TPH2

## Ham1-like protein
Genes: ITPA

## Ankyrin-G binding site
Genes: KCNQ2, KCNQ3

## Groucho/TLE, N-terminal Q-rich domain
Genes: TLE5, TLE1, TLE2, TLE3, TLE4

## Glycine receptor alpha3
Genes: GLRA3

## Uncharacterised protein family UPF0402
Genes: BORCS8

## LIM-domain binding protein/SEUSS
Genes: LDB1, LDB2

## Lens epithelial cell protein LEP503
Genes: LENEP

## Eukaryotic translation initiation factor 3-like domain
Genes: EIF3J

## Collagen alpha-1(XXV) chain
Genes: COL25A1

## Aconitase/3-isopropylmalate dehydratase large subunit, alpha/beta/alpha, subdomain 1/3
Genes: ACO1, ACO2, IREB2

## Lymphoid enhancer-binding factor 1
Genes: LEF1

## Exocyst complex component Sec5
Genes: EXOC2

## RNA (C5-cytosine) methyltransferase, NOP2
Genes: NOP2

## Protein-tyrosine phosphatase/arsenate reductase
Genes: ACP1

## Chloride channel CLIC-like
Genes: CLCC1

## LIM domain and actin-binding protein 1
Genes: LIMA1

## GTPase effector domain, GED
Genes: DNM1, DNM1L, DNM2, DNM3, MX1, MX2

## DNA ligase IV domain
Genes: LIG4

## NADH:ubiquinone oxidoreductase, 30kDa subunit
Genes: NDUFS3

## Uncharacterised protein family UPF0561
Genes: C2orf68

## Ribosomal protein L18e
Genes: RPL18

## Thrombomodulin-like, EGF-like
Genes: THBD

## Domain of unknown function DUF4430
Genes: TCN1, TCN2

## ODA1/DCC2 family
Genes: ODAD1

## Inositol phosphatase
Genes: INPP5F, TPRG1, TPRG1L

## Nucleoside diphosphate kinase, NDK7
Genes: NME7

## EXS, C-terminal
Genes: XPR1


Collection: InterPro Predicted Protein Domain Annotations
